# HOXC13 (homeobox C13)

Organism: Homo sapiens
Source: ChEA3 tissue library, colon
Content: genes co-expressed with the factor in samples of this tissue

Co-expressed genes (300):
DLX1, SCML2, RUMY4, DUSP9, MCM2, CDK1, TPX2, CDCA4, CCT3, BIRC5, CENPA, ANP32E, RPA1, LDHB, NUSAP1, CBX2, WDCP, MSH2, PHKA1, USP39, RRM1, TRAP1, STMN1, GINS1, GTF3C4,
NONO, BUB1, RFC3, CDCA5, C4orf46, CCT4, CBX1, KPNA2, RADX, KIF2C, NCAPD2, CCT7, PAX9, NCAPH, CKS2, GLO1, MAD2L1, PPAT, CDC7, CDK2, PBK, NUF2, ARHGAP11A, NCAPD3, IPO5,
HNRNPA1, PARP1, PFN2, BLMH, DEPDC1B, DDX21, BUB1B, IPO7, PFKM, UBFD1, ATP6V1E2, AHCY, GAPDHP22, DHX40, UTP18, MCM10, KIF4A, EPOP, FAM241B, HS6ST2, PAICS, AK4P3, TOMM20, CSE1L, TFAM,
ERCC3, RACGAP1, CKAP5, POLR1B, DDIAS, NUP160, STIP1, CCNB3, SUV39H1, CKAP2L, AGBL5, MCM4, WNT10B, GINS2, SUPT16H, ABCF2, ILF2, NEMP1, CENPO, HOXC12, CKAP2, SERBP1, HOXC11, CCT6A, AC073415.2,
FEN1, RFC4, EME1, PRC1, NCAPG2, XRCC5, KDM1A, LRRC58, POLR2C, RP11-573D15.1, UHRF1, RFWD3, TOPBP1, NUP188, XPO5, NCAPG, MTHFD2, TMEM97, EXO1, CCT8, POLR1F, CBFB, NUP93, ASIC1, PRPF4,
DTL, NUDT5, RRP1B, PARP2, DHX9, SLC39A6, PCGF6, GTSE1, KNSTRN, SLBP, MCM6, QSOX2, WDR3, TFDP1, MSANTD4, UBE2O, RAD23B, CENPF, RP11-460N20.7, MAGEA3, CAD, ZFP1, KPNB1, INCENP, KDM4D,
GPR179, RSL1D1, HSDL1, NME1, TOMM34, FOXK2, MZT1, CBX8, CSNK2A1, NPM3, TTK, CCNF, CSTF2, PLAC1, TTF1, RPA2, TOP1MT, POLE3, DLGAP5, PLK4, ZNF367, MCMBP, TSSK5P, XPOT, PRIM1,
MCIDAS, IMPDH2, KRT37, SPAG5, GMPS, NT5C3B, FBXO45, CDCA2, PSMD11, USH1G, DPY19L2P5, XPO1, AL022345.7, JADE3, LMNB2, WDR5, AC004381.6, RFC2, CEP85, RAN, ZWINT, NEIL3, PIMREG, FTLP12, SAE1,
RP11-168A11.4, TSN, E2F7, ZNF146, AK3P3, SKA3, SET, SMKR1, VN1R81P, ARID3C, CDC6, ERCC6L, MRGBP, RDM1, USP1, SNRPB, DBIL5P, CCT5, DNAJC9, FOXRED2, MCM7, RP11-501C14.7, SAPCD2, TP73, YWHAQ,
NUDT21, TRIM37, SMC3, HOXC9, DHX37, TEAD4, CBX3, FRAS1, MATR3, SGO2, TIMELESS, ESPL1, DCLRE1A, DIRAS1, LHB, GEMIN4, BAZ1B, PIP5K1A, CDK4, HNRNPR, RP11-296E7.1, SEPHS1, NIFK, CDC25C, AC114776.1,
PRAME, TOP2A, MRM2, MANSC4, KIF18A, NXPH1, STARD7, UNG, COPS3, ATP5MF-PTCD1, PGBD1, SSRP1, ADAM11, MND1, VBP1, PHF13, MAD2L2, WDR43, FAM89A, AASDHPPT, PPM1G, TRMT10C, CDCA7L, POMGNT2, SOCS7,
ODAD4, DLX4, AURKA, SMIM13, CCT2, SMG8, RCC1, SSB, WDHD1, ASPNAT, CTAG2, EARS2, DMKN, FAHD2B, RPF2, DBF4, RCBTB1, AIF1L, FOXM1, HMGB3, RAD51AP1, TEDC2, OTX1, DDX31, PHF6
